# LYN (LYN proto-oncogene, Src family tyrosine kinase)

Organism: Homo sapiens
Source: KEA3, HIPPIE library
Content: binding partners from HIPPIE

Interacting proteins (242):
CCDC8, TRIP10, LIMA1, ADAM22, OSBPL11, SH3KBP1, MS4A1, DAPP1, ACTB, FRS2, PRUNE2, GP6, CD79B, CFAP91, DDX21, CPT1A, DVL2, TEC, CD36, PPP1R8, SKAP2, FCGR2B, TYK2, TNK2, BCAR1,
PAG1, FSD1L, GNAI2, LYN, PPP1R15A, SPHK2, RDX, LRRIQ3, KLC2, TYW1, CDK2, SLC22A16, TFDP3, RPS6KB2, MATK, ZNF189, NPHS1, DOCK8, PRKDC, IL2RB, CD79A, TPTE2, RPL10, LCP2, PRAM1,
GNAI1, CDH23, ABI1, ZCCHC7, EPOR, GP1BB, DLG4, TUBB4A, HEXIM1, HSP90B1, PIK3R2, CSF2RB, MAPK1, AR, ERO1A, TNFSF12, NDFIP2, ITGA4, MUC1, PRKCG, PTPRC, TRIM25, E2F6, TP53, SH2D1A,
ADAM15, CREBBP, RNF123, PAN2, TRIM28, TSNAX, MCM7, TMEM17, LAMP2, RNF180, PLEKHH2, ZNF577, CSF1R, ABCE1, SRC, HBS1L, SCG3, SH2D4A, CD72, HSP90AB1, ITGB3, MET, KHDRBS1, CCNL2, RASA1,
PRKCB, PIK3R3, PLCG2, RNF138, NFYB, CDK1, LCK, FGFR2, PAK1, SH2B2, LARP7, INPP5D, CBX6, SVIL, MED9, UNC119, CBLC, HSP90AA1, FOLR1, ANGPT2, FCER1G, SH2D3C, HOXC4, ITGB1, JAK2,
ELMO1, RPS6KB1, RIMS2, PDE4A, BANK1, BMPR1A, PDE4D, SKAP1, GRIA3, CD22, EVL, ARNT, DTL, PLCG1, FCAR, ITPR1, CTLA4, ELAVL1, CENPV, NKAPL, TNF, GRIA1, PTK2, MAL, CRKL,
SYK, PLAUR, SPHK1, HCLS1, FCGR2A, ACSL3, PTPN6, CSK, SLC4A1, RBM11, IL7R, SNCA, GAB2, LIME1, MAPK3, DNA2, HNRNPK, TMX1, HOXB5, DUOXA1, RGS16, GAB1, NEDD9, IKBKG, DOK2,
CD37, MS4A2, ANKRD54, DENND2C, PTK2B, UHRF2, NMT1, PRKCQ, TTYH3, TGDS, DTX3, FBXO28, ITGB2, UGP2, SPESP1, HTR2A, CEP43, CASP3, ARHGAP19, PRKCD, SHC1, LNP1, DDR1, CSF3R, MCL1,
IL1B, MYH9, CBL, GTPBP3, CDK4, FASLG, BLNK, DOK3, TMEM185A, PIK3CG, MAP3K3, CD19, PILRB, KYNU, CSF2RA, YEATS4, CYP4V2, CEP97, EGFR, ZNF423, DOK1, CASP7, NTRK1, SLC12A4, TRPV4,
CD24, CDKN1B, STAT3, CHST15, RASSF8, TUBA1A, TRAT1, CASP9, KHDRBS2, KIT, PECAM1, PAK2, GAB3, ANLN, BTK, HDGFL3, SLC25A41
